Organism: Homo sapiens
Source: Harmonizome dataset COMPARTMENTS Text-mining Protein Localization Evidence Scores
Set type: cellular component
Association: protein-cellular component associations from automated text-mining of biomedical literature
Measurement: association by text-mining

Genes (123):
- FMN2 (formin 2)
- SPIN1 (spindlin 1)
- NUMA1 (nuclear mitotic apparatus protein 1)
- TUBA1A (tubulin alpha 1a)
- PCNT (pericentrin)
- UCHL3 (ubiquitin C-terminal hydrolase L3)
- KIF11 (kinesin family member 11)
- MEI1 (meiotic double-stranded break formation protein 1)
- ZNF33B (zinc finger protein 33B)
- PPP4R1 (protein phosphatase 4 regulatory subunit 1)
- COPS3 (COP9 signalosome subunit 3)
- GPM6B (glycoprotein M6B)
- SPIRE1 (spire type actin nucleation factor 1)
- PRPS1L1 (phosphoribosyl pyrophosphate synthetase 1 like 1)
- CDK1 (cyclin dependent kinase 1)
- KATNB1 (katanin regulatory subunit B1)
- NEDD1 (NEDD1 gamma-tubulin ring complex targeting factor)
- SPIRE2 (spire type actin nucleation factor 2)
- TPX2 (TPX2 microtubule nucleation factor)
- PLK2 (polo like kinase 2)
- PLK1 (polo like kinase 1)
- BMAL2 (basic helix-loop-helix ARNT like 2)
- GFRA2 (GDNF family receptor alpha 2)
- SLC2A3 (solute carrier family 2 member 3)
- RBKS (ribokinase)
- MYH10 (myosin heavy chain 10)
- FZR1 (fizzy and cell division cycle 20 related 1)
- VBP1 (VHL binding protein 1)
- SKA2 (spindle and kinetochore associated complex subunit 2)
- KATNA1 (katanin catalytic subunit A1)
- INCENP (inner centromere protein)
- FYN (FYN proto-oncogene, Src family tyrosine kinase)
- ETV5 (ETS variant transcription factor 5)
- CDC42 (cell division cycle 42)
- YWHAH (tyrosine 3-monooxygenase/tryptophan 5-monooxygenase activation protein eta)
- GPM6A (glycoprotein M6A)
- ZAR1 (zygote arrest 1)
- AURKB (aurora kinase B)
- PRDM9 (PR/SET domain 9)
- PRPS1 (phosphoribosyl pyrophosphate synthetase 1)
- WHAMM (WASP homolog associated with actin, golgi membranes and microtubules)
- SLC39A2 (solute carrier family 39 member 2)
- MYLK2 (myosin light chain kinase 2)
- DCTN1 (dynactin subunit 1)
- CNTLN (centlein)
- BNIP2 (BCL2 interacting protein 2)
- H1-8 (H1.8 linker histone)
- ANAPC4 (anaphase promoting complex subunit 4)
- CDCA5 (cell division cycle associated 5)
- NUSAP1 (nucleolar and spindle associated protein 1)
- NEK2 (NIMA related kinase 2)
- SKA3 (spindle and kinetochore associated complex subunit 3)
- ALDH1A2 (aldehyde dehydrogenase 1 family member A2)
- SEPTIN1 (septin 1)
- CNTROB (centrobin, centriole duplication and spindle assembly protein)
- NAT10 (N-acetyltransferase 10)
- SKA1 (spindle and kinetochore associated complex subunit 1)
- ZP2 (zona pellucida glycoprotein 2)
- SF3A2 (splicing factor 3a subunit 2)
- NLN (neurolysin)
- STMN1 (stathmin 1)
- FMN1 (formin 1)
- SLC39A4 (solute carrier family 39 member 4)
- CAMK2G (calcium/calmodulin dependent protein kinase II gamma)
- KIF5B (kinesin family member 5B)
- USP5 (ubiquitin specific peptidase 5)
- ATP8A1 (ATPase phospholipid transporting 8A1)
- RAB11A (RAB11A, member RAS oncogene family)
- AKAP8 (A-kinase anchoring protein 8)
- ZWILCH (zwilch kinetochore protein)
- DNASE1L3 (deoxyribonuclease 1L3)
- CCDC62 (coiled-coil domain containing 62)
- CDC14A (cell division cycle 14A)
- KIF20A (kinesin family member 20A)
- DLGAP5 (DLG associated protein 5)
- CDC20 (cell division cycle 20)
- PLSCR1 (phospholipid scramblase 1)
- EOMES (eomesodermin)
- KIF15 (kinesin family member 15)
- BUB1 (BUB1 mitotic checkpoint serine/threonine kinase)
- PDHA1 (pyruvate dehydrogenase E1 subunit alpha 1)
- SNRPD1 (small nuclear ribonucleoprotein D1 polypeptide)
- CLASP2 (cytoplasmic linker associated protein 2)
- DAZL (deleted in azoospermia like)
- CAPN2 (calpain 2)
- POLG2 (DNA polymerase gamma 2, accessory subunit)
- SLC25A16 (solute carrier family 25 member 16)
- KIFC1 (kinesin family member C1)
- BMP15 (bone morphogenetic protein 15)
- FBLN1 (fibulin 1)
- IMPA1 (inositol monophosphatase 1)
- ASPM (assembly factor for spindle microtubules)
- ADAM2 (ADAM metallopeptidase domain 2)
- ATIC (5-aminoimidazole-4-carboxamide ribonucleotide formyltransferase/IMP cyclohydrolase)
- DIAPH3 (diaphanous related formin 3)
- VPS72 (vacuolar protein sorting 72 homolog)
- GPR176 (G protein-coupled receptor 176)
- IPO7 (importin 7)
- MYO10 (myosin X)
- MLH1 (mutL homolog 1)
- POU5F1B (POU class 5 homeobox 1B)
- TACC3 (transforming acidic coiled-coil containing protein 3)
- MAP2 (microtubule associated protein 2)
- KIF4A (kinesin family member 4A)
- MSH6 (mutS homolog 6)
- WAPL (WAPL cohesin release factor)
- MYO5B (myosin VB)
- GDF9 (growth differentiation factor 9)
- CALM3 (calmodulin 3)
- CALM2 (calmodulin 2)
- CALM1 (calmodulin 1)
- MYLK (myosin light chain kinase)
- PTTG1 (PTTG1 regulator of sister chromatid separation, securin)
- H3-7 (H3.7 histone (putative))
- H3-3A (H3.3 histone A)
- H3-3B (H3.3 histone B)
- AKAP1 (A-kinase anchoring protein 1)
- WEE1 (WEE1 G2 checkpoint kinase)
- TKT (transketolase)
- HSPB1 (heat shock protein family B (small) member 1)
- POU5F1 (POU class 5 homeobox 1)
- UBC (ubiquitin C)
- CENPE (centromere protein E)

Set: meiotic spindle
A spindle that forms as part of meiosis. Several proteins, such as budding yeast Spo21p, fission yeast Spo2 and Spo13, and C. elegans mei-1, localize specifically to the meiotic spindle and are absent from the mitotic spindle. (Gene Ontology, GO_0072687)
